Disease: primary ciliary dyskinesia 5
Species: Homo sapiens
Database: Rat Genome Database disease ontology annotations
Description: A primary ciliary dyskinesia that is characterized by autosomal recessive inheritance with early onset of a progressive decline in lung function and has material basis in homozygous mutation in the HYDIN gene on chromosome 16q22.
Identifier: DOID:0110617
Synonyms: CILD5; HYDIN-RELATED DISORDER; HYDIN-RELATED DISORDERS; primary ciliary dyskinesia 5 without situs inversus
Parent terms: is a primary ciliary dyskinesia
Evidence codes: EXP inferred from experiment; IAGP association of genotype and phenotype

Genes annotated directly (1):
- HYDIN (HYDIN axonemal central pair apparatus protein): EXP from CTD; IAGP from ClinVar; IAGP from OMIM; 4 more
